Organism: Homo sapiens
Source: Rat Genome Database disease ontology annotations
Evidence codes: EXP inferred from experiment; IAGP association of genotype and phenotype

Genes annotated directly (1):
- LIPH (lipase H): EXP from CTD PMID:23066499; IAGP from ClinVar PMID:25741868

Further genes annotated to more specific terms (6):
- DSP (desmoplakin)
- DSP-AS1 (DSP antisense RNA 1)
- KANK2 (KN motif and ankyrin repeat domains 2)
- KRT25 (keratin 25)
- KRT74 (keratin 74)
- TUFT1 (tuftelin 1)

Disease: familial woolly hair syndrome
A hair disease characterized by fine and tightly curled hair that grows slowly and stops growing after a few inches with hair shafts that display trichorrhexis nodosa and tapered ends.
Identifier: DOID:0111572
Synonyms: congenital woolly hair; familial wooly hair syndrome; frizzy hair syndrome; hereditary woolly hair syndrome; hereditary wooly hair syndrome; woolly hair
Parent terms: is a hair disease
Child terms with annotated genes: palmoplantar keratoderma and woolly hair (4); autosomal dominant woolly hair (1); Autosomal Recessive Woolly Hair (1)
